Organism: Homo sapiens
Source: Enrichr library ProteomicsDB 2020
Set type: proteins with high abundance in a cell line or tissue by mass spectrometry
Resource: https://www.proteomicsdb.org/

Genes (197):
USP14, MRPL52, EFHD2, PDCD4, ABCE1, EIF3J, IRF9, STARD13, PSMA1, HERC2, GBE1, MT-ATP8, ADAT1, HACD2, POLR2F, HLA-DRB3, ARPC5, RGL2, CTSH, ARL8B, PTPRCAP, HLA-G, WDR11, SPP2, FCER1G,
PDLIM1, SENP6, SSR1, CSPP1, GLRX, MBNL1, ENSA, CD80, DENR, NDOR1, ARHGAP39, DDX6, SEPTIN9, SF3B2, MAP7D2, KDELR1, SPG11, LAP3, DLST, MARCKSL1, PLXNA2, CD59, HMGN3, TBX3, EDF1,
HVCN1, RABEPK, SEC62, SH3BGRL, TANK, NDUFA7, BNIP3, HMGN1, NCF1C, LY75, RASA1, CISD2, MX1, SREBF2, SIK2, MAN1A1, ARPC3, TRERF1, PSMB4, EIF4E2, ZBTB2, HLA-DPB1, LYST, BCOR, PRPS2,
GTF2IRD1, PLEKHD1, UQCR10, CCDC50, EPC1, EIF4A2, PPIF, POLI, SCARB1, PHF12, LMTK2, STX5, USP40, LRCH4, ARC, NAMPT, TPCN1, IER3IP1, ANXA7, PPID, ITGB8, PRKACG, LYPLAL1, LATS1, UBE2J1,
RAB28, NFKB1, MANSC1, EVI5, GRHPR, PCNP, EDRF1, H2BC26, STAT1, ATP6V1D, UBE2D3, MOB3A, RAB1A, BARD1, ACAT1, LARP6, SFXN1, RAB33B, ARPC1A, MYO1G, TREX1, XIRP1, GORASP2, CMPK1, RAD9A,
STARD7, CHMP2B, SMU1, NOLC1, SERPINB9, PPIL1, PSMA6, RAB27A, ATP5F1E, EIF3H, UBE2E3, TRMT61B, RNF115, CLK3, ERG28, ATP1B3, SNX14, WDR43, MGST3, FBXO11, STK33, MBP, ICAM1, CBFA2T2, BRI3BP,
CDC42SE2, ACADM, KYAT1, PSMA3, NDEL1, DCPS, KDM6A, FAAP100, CASZ1, TRAPPC4, LAMP3, CDC42, COX6B1, PTGES2, TSC22D2, RPL35A, SND1, TTC21B, NOVA2, TCEAL3, TNRC6C, PSMB3, SERBP1, PSMB8, MED22,
CEPT1, ATP5PD, TMEM167B, CSK, SEC61A1, COL6A6, TNRC18, RRP9, TCEA1, ALDOC, REST, ACOT13, TNFAIP8, MTDH, AHDC1, H1-3, CAND1, GM2A, ZNF483, PHF21A, RHOG, MTFMT

Set: Lymphoblastoid BTO:0000773 X126.126 HM72.GM12878
